# positive regulation of extracellular matrix assembly

Organism: Bos taurus
Source: Gene Ontology annotations
Aspect: biological process
Evidence codes: IEA electronic annotation

Any process that activates or increases the frequency, rate or extent of extracellular matrix assembly.

Genes annotated directly: involved in, IEA (4):
- SMAD3 (SMAD family member 3)
- NDRG4 (NDRG family member 4)
- POPDC1 (popeye domain cAMP effector 1)
- EMILIN1 (elastin microfibril interfacer 1)

Identifier: GO:1901203
Synonyms: up regulation of extracellular matrix assembly; up-regulation of extracellular matrix assembly; upregulation of extracellular matrix assembly
Parent terms: is a positive regulation of cellular component biogenesis; is a regulation of extracellular matrix assembly; is a positive regulation of extracellular matrix organization
Regulates: positively regulates extracellular matrix assembly
